Organism: Homo sapiens
Source: TFLink, small-scale evidence

Targets (1):
- BRCA1 (BRCA1 DNA repair associated): chromatin immunoprecipitation assay, inferred by curator [GTRD, TRRUST]; PMID 15970701, 21914189, 29087512, 27924024

Transcription factor: TP53BP1 (tumor protein p53 binding protein 1)
